Compound: CINOLAZEPAM
Species: Homo sapiens
Database: DGIdb

Targets (17):
- GABRA1 (gamma-aminobutyric acid type A receptor subunit alpha1): TEND, TdgClinicalTrial
- GABRA2 (gamma-aminobutyric acid type A receptor subunit alpha2): TEND, TdgClinicalTrial
- GABRA3 (gamma-aminobutyric acid type A receptor subunit alpha3): TEND, TdgClinicalTrial
- GABRA5 (gamma-aminobutyric acid type A receptor subunit alpha5): TEND, TdgClinicalTrial
- GABRB1 (gamma-aminobutyric acid type A receptor subunit beta1): TEND, TdgClinicalTrial
- GABRB2 (gamma-aminobutyric acid type A receptor subunit beta2): TEND, TdgClinicalTrial
- GABRB3 (gamma-aminobutyric acid type A receptor subunit beta3): TEND, TdgClinicalTrial
- GABRD (gamma-aminobutyric acid type A receptor subunit delta): TEND, TdgClinicalTrial
- GABRE (gamma-aminobutyric acid type A receptor subunit epsilon): TEND, TdgClinicalTrial
- GABRG1 (gamma-aminobutyric acid type A receptor subunit gamma1): TEND, TdgClinicalTrial
- GABRG2 (gamma-aminobutyric acid type A receptor subunit gamma2): TEND, TdgClinicalTrial
- GABRG3 (gamma-aminobutyric acid type A receptor subunit gamma3): TEND, TdgClinicalTrial
- GABRP (gamma-aminobutyric acid type A receptor subunit pi): TEND, TdgClinicalTrial
- GABRR1 (gamma-aminobutyric acid type A receptor subunit rho1): TEND, TdgClinicalTrial
- GABRR2 (gamma-aminobutyric acid type A receptor subunit rho2): TEND, TdgClinicalTrial
- GABRR3 (gamma-aminobutyric acid type A receptor subunit rho3): TEND, TdgClinicalTrial
- TSPO (translocator protein): TTD
